# Enlargement of the ankles

Organism: Homo sapiens
Source: Human Phenotype Ontology gene annotations

Genes with this phenotype in their diseases (6):
- CLCN5 (Cl-/H+ antiporter 5): X-linked recessive hypophosphatemic rickets (OMIM:300554); Dent disease type 1 (OMIM:300009)
- CYP27B1 (cytochrome P450 family 27 subfamily B member 1): vitamin D-dependent rickets, type 1A (OMIM:264700); Hypocalcemic vitamin D-dependent rickets (ORPHA:289157, very frequent)
- CYP2R1 (cytochrome P450 family 2 subfamily R member 1): vitamin D hydroxylation-deficient rickets, type 1B (OMIM:600081); Hypocalcemic vitamin D-dependent rickets (ORPHA:289157, very frequent)
- IDH1 (isocitrate dehydrogenase (NADP(+)) 1): Metaphyseal chondromatosis with D-2-hydroxyglutaric aciduria (ORPHA:99646, occasional)
- SLC34A3 (solute carrier family 34 member 3): hereditary hypophosphatemic rickets with hypercalciuria (OMIM:241530)
- VDR (vitamin D receptor): vitamin D-dependent rickets, type 2A (OMIM:277440)

Identifier: HP:0003029
Parent terms: is a Abnormal ankle morphology
